Phenotype: hyphal growth: decreased (geldanamycin)
Species: Candida albicans SC5314
Database: Candida Genome Database phenotype annotations
Parent terms: is a hyphal growth: decreased

Genes whose perturbation gives this phenotype (2):
- MSU1 (Msu1p): null, homozygous diploid, classical genetics, 10 uM geldanamycin or 20 uM radicicol, lack of hyphae under conditions that normally induce filamentation PMID:34143207
- SHY1 (Shy1p): null, homozygous diploid, classical genetics, 10 uM geldanamycin or 20 uM radicicol, lack of hyphae under conditions that normally induce filamentation PMID:34143207
